Transcription factor: DBP (D-box binding PAR bZIP transcription factor)
Species: Homo sapiens
Database: ChEA3 tissue library, cervix
Content: genes co-expressed with the factor in samples of this tissue

Co-expressed genes (300):
SLC27A5, TRAPPC5, ICOSLG, RDH13, CLN3, PLPP2, FBXL18, HINFP, RBM14-RBM4, AMT, SH2D6, UPK3B, DHODH, TSLIG3C, CCDC24, PDE4C, ZNF526, ZNF8, VAV1, SPIRE2, CCDC142, GSTT1, PRSS27, ZNF264, KLRD1,
C4orf36, TBC1D24, GATD1, ZNF250, KLF8, ASPA, DMWD, DRC3, CPAMD8, ST3GAL2, ZDHHC24, PPARGC1B, AP4M1, ZC3H12D, TMEM80, PROSER3, TMEM138, GABPB2, CCDC30, C2CD2L, TBC1D27P, FBXL2, OPA3, HAGH, PRPF3,
AMD1P4, TULP2, CA6, SPATA21, NOTCH4, MYL10, ORAI2, CCDC150, TMEM116, FAM151B, LRWD1, AP3S2, WDR62, EPS15L1, TAF8, BORCS8, SPACA6, PDE6A, CA5A, SLFN12L, DMBX1, ELF5, AKAP5, WDR93, PPP1R37,
CCDC125, ZNF554, CYB561A3, RILPL1, MAST1, CFAP107, C15orf40, AC008132.13, USHBP1, BANP, ZNF670-ZNF695, DEPDC4, ZNF430, KCNV1, ZNF101, PSMD9, PLEKHM1P1, SSTR2, MYO18A, PDZD7, SEMA4C, RP11-455G16.1, DTWD2, CNKSR3, NCKAP5L,
TBXA2R, POLN, GRM4, PGS1, TBC1D22A, SH2D3A, HTN3, BORCS5, ABHD1, ENPP6, RP11-586D19.1, QPCTL, SLC15A2, PANO1, FAM221A, PANK1, PRR19, HELB, GUSBP5, PRR5, LRTOMT, CABP4, NIBAN3, ACSF3, ZNF3,
LYRM4, WDR97, PLA2G4C, SLC35E2A, RPP14, PPP1R13B, PPP5D1P, KCNA7, KCNJ6, PADI4, MTRFR, NQO2, CLCN2, PTPN7, IRAK1BP1, RP11-468E2.4, PEX26, C2, ATXN1, C2orf81, ZNF274, ENDOV, LMX1B, ASB8, METTL2B,
RFX2, KHDC1, STOML1, RP13-198D9.4, CTD-2554C21.2, ATP5F1D, SUOX, MITD1, PSMB10, FBXL8, RP5-1000K24.2, ASB3, HTN1, CHST12, MTFMT, TYW5, PEX16, MFSD11, ZNF487, TMEM108, GGA1, SULT2B1, AC004076.7, PANK4, ACOX1,
UBAP1L, BRF1, ZNF429, ZNHIT1, ATP6V0D2, C12orf43, POU5F1B, ANKS3, CACNG8, CELP, GSTZ1, SPN, IQCN, GRK6, ATP9B, NLRC3, SHH, CATSPER2, SLC27A1, COG1, IL40, IFT22, RP11-231P20.6, GSTT4, SFXN2,
MBD5, HERC2P8, CATSPERG, TSPAN19, BCAS4, TRABD2A, TFEB, GFI1B, ZNF552, C1QTNF8, ZNF99, PLD6, HEMK1, DZANK1, SLIRP-OT1, NELFA, ART1, ZNF233, ZIM3, ZNF439, C20orf144, SPG7, H2BC15, C19orf47, SMUG1,
PCDHGA8, BCAS3, SCLY, HERC2P5, CD8A, ZNF556, RP11-648O15.1, ZNF20, RP11-288H12.3, GS1-214D18.3, CYB5D2, GTF2IRD2P1, IGHVII-30-43, ACSBG1, RSPH3, UGT1A1, E2F2, C19orf44, GATA3, PABIR3, RP3-499B10.3, KCNB1, TMEM266, DDX50P1, CCL5,
ZNF835, CXCR6, NME6, FBXO40, FANCD2OS, KCNG4, ANKRD9, COXFA4L2, INMT, C8orf34, ZNF677, HRK, ARL17B, EXTL3, TRUB2, METTL22, PPM1F, SCAMP4, NECAB3, DOCK8-AS1, TRAPPC4, PAAF1, TRAPPC2, RGPD5, RP11-153M7.3,
ZNF432, AP4S1, EXD3, SAR1B, NEDD4, CCDC157, F2RL3, STARD10, ZBTB8B, RBSN, REXO1L1P, STX1B, TFDP2, ANXA2R, TMEM216, ATP1A4, MLXIPL, MCF2L2, ACAP1, PARP15, RP11-61G24.1, PCBD2, RP11-597D13.7, TLR10, ZNF726
